Organism: Homo sapiens
Source: DGIdb

Targets (5):
- ALDH1A1 (aldehyde dehydrogenase 1 family member A1): DTC
- EHMT2 (euchromatic histone lysine methyltransferase 2): DTC
- KDM4C (lysine demethylase 4C): DTC
- PLK1 (polo like kinase 1): DTC
- VDR (vitamin D receptor): DTC

Compound: NSC-108783
